contractile ring
Mus musculus, Gene Ontology annotations

A cytoskeletal structure composed of filamentous protein that forms beneath the membrane of many cells or organelles, in the plane of cell or organelle division. Ring contraction is associated with centripetal growth of the membrane that divides the cytoplasm of the two daughter cells or organelles.

Identifier: GO:0070938
Parent terms: is a cellular anatomical structure
Child terms with annotated genes: actomyosin contractile ring (7)
Aspect: cellular component
Evidence codes: IBA biological aspect of ancestor; IDA direct assay; IEA electronic annotation; ISO sequence orthology; ISS sequence or structural similarity

Genes annotated directly (7):
- Alkbh4 (alkB homolog 4, lysine demethylase): is active in, IBA | located in, ISS; IEA; ISO
- Kif20b (kinesin family member 20B): located in, ISS; IEA; ISO
- Utrn (utrophin): colocalizes with, IEA; ISO
- Prc1 (protein regulator of cytokinesis 1): located in, ISS; ISO
- Dag1 (dystroglycan 1): located in, IEA; ISO
- Pdxp (pyridoxal (pyridoxine, vitamin B6) phosphatase): colocalizes with, ISS; IEA; ISO
- Bloc1s6 (biogenesis of lysosomal organelles complex-1, subunit 6, pallidin): is active in, IDA PMID:19116644

Further genes annotated to more specific terms (7):
- Anln (anillin, actin binding protein)
- Maea (macrophage erythroblast attacher)
- Myh2 (myosin, heavy polypeptide 2, skeletal muscle, adult)
- Myh9 (myosin, heavy polypeptide 9, non-muscle)
- Pstpip1 (proline-serine-threonine phosphatase-interacting protein 1)
- Rtkn (rhotekin)
- Septin2 (septin 2)
